GO term: metalloexopeptidase activity
Species: Danio rerio
Database: Gene Ontology annotations
Description: Catalysis of the hydrolysis of a peptide bond not more than three residues from the N- or C-terminus of a polypeptide chain by a mechanism in which water acts as a nucleophile, one or two metal ions hold the water molecule in place, and charged amino acid side chains are ligands for the metal ions.
Identifier: GO:0008235
Parent terms: is a metallopeptidase activity; is a exopeptidase activity
Child terms with annotated genes: metallocarboxypeptidase activity (19); metalloaminopeptidase activity (16); metallodipeptidase activity (3)
Aspect: molecular function
Evidence codes: IBA biological aspect of ancestor; IEA electronic annotation

Genes annotated directly (2):
- metap2a (methionyl aminopeptidase 2a): enables, IBA
- ermp1 (endoplasmic reticulum metallopeptidase 1): enables, IEA

Further genes annotated to more specific terms (37):
- enpep (glutamyl aminopeptidase)
- agbl2 (AGBL carboxypeptidase 2)
- agtpbp1 (ATP/GTP binding carboxypeptidase 1)
- dpep2 (dipeptidase 2)
- cpa6 (carboxypeptidase A6)
- xpnpep2 (X-prolyl aminopeptidase (aminopeptidase P) 2, membrane-bound)
- rnpepl1 (arginyl aminopeptidase like 1)
- cpa2 (carboxypeptidase A2 (pancreatic))
- cpz (carboxypeptidase Z)
- xpnpep1 (X-prolyl aminopeptidase (aminopeptidase P) 1, soluble)
- cpb1 (carboxypeptidase B1 (tissue))
- aopep (aminopeptidase O (putative))
- metap1d (methionyl aminopeptidase type 1D (mitochondrial))
- cpxm1b (carboxypeptidase X, M14 family member 1b)
- agbl1 (AGBL carboxypeptidase 1)
- agbl5 (AGBL carboxypeptidase 5)
- cpb2 (carboxypeptidase B2 (plasma))
- pm20d1.2 (peptidase M20 domain containing 1, tandem duplicate 2)
- erap1b (endoplasmic reticulum aminopeptidase 1b)
- cpxm1a (carboxypeptidase X, M14 family member 1a)
- agbl4 (AGBL carboxypeptidase 4)
- cpda (carboxypeptidase D, a)
- metap1 (methionyl aminopeptidase 1)
- trhde.1 (thyrotropin releasing hormone degrading enzyme, tandem duplicate 1)
- cpo (carboxypeptidase O)
- cpxm2 (carboxypeptidase X, M14 family member 2)
- zgc:153913 (zgc:153913)
- vash1 (vasohibin 1)
- trhde.2 (thyrotropin releasing hormone degrading enzyme, tandem duplicate 2)
- cndp2 (carnosine dipeptidase 2)
- dpep1 (dipeptidase 1)
- erap1a (endoplasmic reticulum aminopeptidase 1a)
- anpeplb (alanyl aminopeptidase, membrane like b)
- cpdb (carboxypeptidase D, b)
- npepps (aminopeptidase puromycin sensitive)
- lap3 (leucine aminopeptidase 3)
- dnpep (aspartyl aminopeptidase)
